GO term: RNA NAD-cap (NMN-forming) hydrolase activity
Species: Homo sapiens
Database: Gene Ontology annotations
Description: Catalysis of the reaction: a 5'-end NAD+-phospho-ribonucleoside in mRNA + H2O = a 5'-end phospho-adenosine-phospho-ribonucleoside in mRNA + beta-nicotinamide D-ribonucleotide + 2 H+.
Identifier: GO:0110153
Parent terms: is a pyrophosphatase activity; is a catalytic activity, acting on RNA
Aspect: molecular function
Evidence codes: EXP inferred from experiment; IEA electronic annotation; ISS sequence or structural similarity

Genes annotated directly (2):
- NUDT16 (nudix hydrolase 16): enables, EXP PMID:32432673; IEA
- NUDT12 (nudix hydrolase 12): enables, EXP PMID:31101919; EXP PMID:31875550; ISS; IEA
